Organism: Saccharomyces cerevisiae S288C
Source: Gene Ontology annotations
Aspect: molecular function
Evidence codes: EXP inferred from experiment; IBA biological aspect of ancestor; IDA direct assay; IEA electronic annotation; IGI genetic interaction; IMP mutant phenotype; IPI physical interaction; ISS sequence or structural similarity; NAS non-traceable author statement

Genes annotated directly (14):
- COX18: enables, IMP PMID:11950926; IPI with COX2 (has input COX2) PMID:17452441; IGI with UniProtKB:A1AHN9 PMID:17922846; IEA; 2 more
- EMC1 (Emc1p): contributes to, IMP PMID:29809151; IBA
- EMC10 (Emc10p): contributes to, IMP PMID:29809151
- EMC2 (Emc2p): contributes to, IMP PMID:29809151; IBA
- EMC3: contributes to, IMP PMID:29809151; IBA
- EMC4 (chaperone EMC4): contributes to, IMP PMID:29809151
- EMC5 (Emc5p): contributes to, IDA PMID:29809151; IBA
- EMC6 (Emc6p): contributes to, IMP PMID:29809151; IBA
- GET1 (GET complex subunit GET1): contributes to, IMP (occurs in endoplasmic reticulum membrane) PMID:25043001
- GET2 (GET complex subunit GET2): contributes to, IMP (occurs in endoplasmic reticulum membrane) PMID:25043001; IBA
- MIM2 (Mim2p): contributes to, IBA
- OXA1: enables, IMP PMID:9285818; IMP PMID:9428747; IEA; IBA
- SAM50 (SAM complex subunit SAM50): enables, IMP PMID:14570913
- TIM17 (protein transporter TIM17): enables, EXP PMID:37344598

Complexes and other annotated entities (1):
- GET complex: enables, NAS PMID:32910895

GO term: membrane insertase activity
Binds transmembrane domain-containing proteins and mediates their integration into a membrane.
Identifier: GO:0032977
Parent terms: is a protein carrier activity
